# Enthesopathy

Organism: Homo sapiens
Source: Harmonizome dataset DISEASES Text-mining Gene-Disease Association Evidence Scores 2025
Set type: disease
Association: gene-disease associations from automated text-mining of biomedical literature
Measurement: association by text-mining

Genes (114):
- PHEX (phosphate regulating endopeptidase X-linked)
- FGF23 (fibroblast growth factor 23)
- DMP1 (dentin matrix acidic phosphoprotein 1)
- ENPP1 (ectonucleotide pyrophosphatase/phosphodiesterase 1)
- SLC34A3 (solute carrier family 34 member 3)
- EMP1 (epithelial membrane protein 1)
- CRP (C-reactive protein)
- PTH (parathyroid hormone)
- KL (klotho)
- SLC34A1 (solute carrier family 34 member 1)
- ALPL (alkaline phosphatase, biomineralization associated)
- TNF (tumor necrosis factor)
- ERAP1 (endoplasmic reticulum aminopeptidase 1)
- MEPE (matrix extracellular phosphoglycoprotein)
- FAM20C (FAM20C golgi associated secretory pathway kinase)
- IL17A (interleukin 17A)
- GALNT3 (polypeptide N-acetylgalactosaminyltransferase 3)
- SOST (sclerostin)
- HLA-B (major histocompatibility complex, class I, B)
- ARSJ (arylsulfatase family member J)
- CYP27B1 (cytochrome P450 family 27 subfamily B member 1)
- CLCN5 (Cl-/H+ antiporter 5)
- ACAN (aggrecan)
- TNMD (tenomodulin)
- TNFSF11 (TNF superfamily member 11)
- MEFV (MEFV innate immunity regulator, pyrin)
- MKX (mohawk homeobox)
- IL23R (interleukin 23 receptor)
- SCX (scleraxis bHLH transcription factor)
- SPP1 (secreted phosphoprotein 1)
- IL6 (interleukin 6)
- IL22 (interleukin 22)
- DKK1 (dickkopf Wnt signaling pathway inhibitor 1)
- IL1B (interleukin 1 beta)
- IHH (Indian hedgehog signaling molecule)
- FGFR1 (fibroblast growth factor receptor 1)
- FMOD (fibromodulin)
- IL1A (interleukin 1 alpha)
- ANKH (ANKH inorganic pyrophosphate transport regulator)
- LAPTM4A (lysosomal protein transmembrane 4 alpha)
- BGN (biglycan)
- BGLAP (bone gamma-carboxyglutamate protein)
- ABCC6 (ATP binding cassette subfamily C member 6)
- RUNX2 (RUNX family transcription factor 2)
- FGFR3 (fibroblast growth factor receptor 3)
- CYP24A1 (cytochrome P450 family 24 subfamily A member 1)
- OCRL (OCRL inositol polyphosphate-5-phosphatase)
- TGFB1 (transforming growth factor beta 1)
- FGF7 (fibroblast growth factor 7)
- TNFRSF11B (TNF receptor superfamily member 11b)
- CD4 (CD4 molecule)
- MMP3 (matrix metallopeptidase 3)
- FGF18 (fibroblast growth factor 18)
- CD8A (CD8 subunit alpha)
- FGF9 (fibroblast growth factor 9)
- MMP13 (matrix metallopeptidase 13)
- CHSY3 (chondroitin sulfate synthase 3)
- FGF3 (fibroblast growth factor 3)
- FGF22 (fibroblast growth factor 22)
- FGF6 (fibroblast growth factor 6)
- FGF16 (fibroblast growth factor 16)
- FGF20 (fibroblast growth factor 20)
- FGF8 (fibroblast growth factor 8)
- FGF17 (fibroblast growth factor 17)
- BMP2 (bone morphogenetic protein 2)
- FGF5 (fibroblast growth factor 5)
- DCN (decorin)
- BMP6 (bone morphogenetic protein 6)
- FGF4 (fibroblast growth factor 4)
- FGF10 (fibroblast growth factor 10)
- SOX9 (SRY-box transcription factor 9)
- CYP2R1 (cytochrome P450 family 2 subfamily R member 1)
- MRAP (melanocortin 2 receptor accessory protein)
- PCSK2 (proprotein convertase subtilisin/kexin type 2)
- TPPP3 (tubulin polymerization promoting protein family member 3)
- GDF5 (growth differentiation factor 5)
- SLC34A2 (solute carrier family 34 member 2)
- CXCL8 (C-X-C motif chemokine ligand 8)
- TAC1 (tachykinin precursor 1)
- TRPV5 (transient receptor potential cation channel subfamily V member 5)
- COL5A1 (collagen type V alpha 1 chain)
- KIR3DL2 (killer cell immunoglobulin like receptor, three Ig domains and long cytoplasmic tail 2)
- SLC20A2 (solute carrier family 20 member 2)
- PRG4 (proteoglycan 4)
- GNAS (GNAS complex locus)
- ERAP2 (endoplasmic reticulum aminopeptidase 2)
- IBSP (integrin binding sialoprotein)
- COL6A1 (collagen type VI alpha 1 chain)
- CASR (calcium sensing receptor)
- COMP (cartilage oligomeric matrix protein)
- PDE4A (phosphodiesterase 4A)
- B2M (beta-2-microglobulin)
- IL10 (interleukin 10)
- IL17F (interleukin 17F)
- BMP7 (bone morphogenetic protein 7)
- BMP4 (bone morphogenetic protein 4)
- SFRP4 (secreted frizzled related protein 4)
- IFNG (interferon gamma)
- PRTN3 (proteinase 3)
- HLA-DRB1 (major histocompatibility complex, class II, DR beta 1)
- IGF1 (insulin like growth factor 1)
- TNFAIP3 (TNF alpha induced protein 3)
- HACD1 (3-hydroxyacyl-CoA dehydratase 1)
- NOD2 (nucleotide binding oligomerization domain containing 2)
- PTH2 (parathyroid hormone 2)
- CNMD (chondromodulin)
- HLA-C (major histocompatibility complex, class I, C)
- TAF8 (TATA-box binding protein associated factor 8)
- ALPP (alkaline phosphatase, placental)
- ALPG (alkaline phosphatase, germ cell)
- ACVR1 (activin A receptor type 1)
- IL23A (interleukin 23 subunit alpha)
- BMP1 (bone morphogenetic protein 1)
- CTSK (cathepsin K)
